# Left_atrium

Organism: Homo sapiens
Source: Enrichr library Jensen TISSUES
Set type: genes or proteins expressed in a tissue or cell type
Resource: http://tissues.jensenlab.org/

Genes (18):
- HSA-MIR-208B-5P
- TMF1 (TATA element modulatory factor 1)
- TET1 (tet methylcytosine dioxygenase 1)
- AHSP (alpha hemoglobin stabilizing protein)
- AFG2A (AAA ATPase AFG2A)
- CREB3L2 (cAMP responsive element binding protein 3 like 2)
- IPO13 (importin 13)
- RALA (RAS like proto-oncogene A)
- ASRGL1 (asparaginase and isoaspartyl peptidase 1)
- C18orf54 (chromosome 18 open reading frame 54)
- PVR (PVR cell adhesion molecule)
- DISP1 (dispatched RND transporter family member 1)
- TNNI3 (troponin I3, cardiac type)
- LIAS (lipoic acid synthetase)
- SULT1E1 (sulfotransferase family 1E member 1)
- HSA-MIR-208A-5P
- SYNPO2L (synaptopodin 2 like)
- ACSM1 (acyl-CoA synthetase medium chain family member 1)
